Organism: Homo sapiens
Source: Harmonizome dataset DisGeNET Gene-Disease Associations
Set type: disease
Association: gene-disease associations curated from genetic association studies
Measurement: genetic association by data aggregation from genome-wide association and other genetic association studies

Genes (105):
ADAM11, AGO2, ART1, BATF, BTLA, CAMP, CARD8, CASP3, CCL2, CCL22, CCL4, CCL4L1, CCL4L2, CCL5, CCN6, CCR5, CD14, CD244, CD27, CD274, CD38, CFP, CTLA4, CXCL10, CXCL8,
CYP2R1, DEFB104A, DEFB104B, DEFB4A, DEFB4B, DTYMK, DUSP3, EBI3, EXTL3, FOXO3, FOXP3, GEM, GZMB, HLA-DRB1, HLA-E, HMOX1, HPD, IFNA1, IFNA13, IFNG, IL10, IL10RA, IL12B, IL15, IL17A,
IL18, IL18BP, IL1A, IL1B, IL2, IL22, IL2RA, IL32, IL37, IL4, IL6, INSRR, ISG15, ISG20, ITGAX, KIR3DL1, KLF2, KLK1, KLRG1, LAG3, LBP, MARCHF5, MBL2, MUC16, NCAPG2,
NLRP3, NOS2, P4HB, PIK3CA, PIK3CB, PIK3CD, PIK3CG, PPIA, PRPH2, RAB20, RETN, SIGLEC1, SLC11A1, SOCS1, SOCS3, THBS4, THEMIS, TLR2, TLR4, TLR8, TLR9, TNF, TNFSF8, TRMT5, TSC1,
TSC2, TSPAN32, VDR, VPS33A, VSX1

Gene set: Active Tuberculosis
Link: https://www.disgenet.org/browser/0/1/0/C0151332
